transcription regulator inhibitor activity (GO:0140416)
Rattus norvegicus, miEAA, GO Annotations indirect mature

microRNAs (1):
rno-miR-21-5p
